# L-serine-phosphatidylcholine phosphatidyltransferase activity

Organism: Xenopus tropicalis
Source: Gene Ontology annotations
Aspect: molecular function
Evidence codes: IEA electronic annotation

Catalysis of the reaction: a 1,2-diacyl-sn-glycero-3-phosphocholine + L-serine = 1,2-diacyl-sn-glycero-3-phospho-L-serine + choline.

Genes annotated directly (1):
- ptdss1 (phosphatidylserine synthase 1): enables, IEA

Identifier: GO:0106258
Parent terms: is a phosphotransferase activity, for other substituted phosphate groups
